microRNA: rno-miR-3558-3p
Species: Rattus norvegicus
Database: miRDB v6.0
Method: targets predicted by MirTarget, scored from 50 to 100; a score above 80 is most likely real

Predicted targets, score 80 to 90 (32):
Abt1, Ankrd29, Ap3d1, Asb8, Ces1d, Chm, Crem, Eaf1, Eipr1, Elf1, Guk1, Kank1, Lhfpl6, Lmbrd1, Nrn1, Pear1, Phc3, Plat, Prkcz, Ramp2, Reep1, Rnf181, Sim1, Slc23a2, Slc25a27,
Stim2, Tent5c, Thoc2, Tspan5, Ube2l3, Wwp1, Zscan21

Predicted targets, score 90 to 100 (14):
Jam2, Mrpl40, Myef2, Notch1, Pcdh9, Rabgap1l, Rpusd2, Ss18, Tbl1xr1, Tnfsf12, Tpcn1, Ube2v1, Wfdc1, Zfp36l1
